Organism: Mus musculus
Source: miEAA, miRTarBase mature

microRNAs (6):
mmu-miR-129-5p, mmu-miR-3088-3p, mmu-miR-30a-5p, mmu-miR-30c-5p, mmu-miR-433-3p, mmu-miR-5101

microRNA set: Egfr
